Organism: Mus musculus
Source: MSigDB 2026.2.Mm, Mammalian Phenotype Ontology

Members (5):
Lmx1a, Marveld2, Atp2b2, Emx2, Igf1

Set: MP_SYNDROMIC_HEARING_LOSS
a form of progressive hearing loss that is usually associated with malformations of the external ear and other inherited signs and symptoms
Exact source: MP:0004750
